Disease: Invasive bacterial infection
Species: Homo sapiens
Database: DisGeNET, all sources
UMLS: C4285937
Class: Disease or Syndrome

Score below 0.1, mostly text-mined (7):
CRP, AMBP, OCA2, SLC2A1, PEA15, NCR1, IRAK4
